Disease: androgen insensitivity syndrome
Species: Saccharomyces cerevisiae S288C
Database: Alliance of Genome Resources disease annotations
Description: A disorder of sexual development that is characterized by the inability of the cell to respond to androgens in individuals with a karyotype of 46,XY resulting in female physical traits but male genetic makeup.
Identifier: DOID:4674
Synonyms: AIS; androgen insensitivity syndromes; androgen receptor deficiency; Androgen Resistance Syndrome; androgen resistance syndromes; AR Deficiencies
Parent terms: is a X-linked monogenic disease; is a disorder of sexual development; is a syndrome; is a 46, XY Disorders of Sex Development
Evidence codes: IEA electronic annotation

Associated genes (1):
- SAS3 (histone acetyltransferase): marker via orthology, IEA based on KAT7 (Hsa)
